WFIKKN2
Homo sapiens, miEAA, miRTarBase mature

microRNAs (19):
- hsa-miR-1227-5p
- hsa-miR-128-1-5p
- hsa-miR-128-2-5p
- hsa-miR-1914-3p
- hsa-miR-3150b-3p
- hsa-miR-3184-5p
- hsa-miR-3200-5p
- hsa-miR-423-5p
- hsa-miR-4640-5p
- hsa-miR-4726-5p
- hsa-miR-4784
- hsa-miR-5194
- hsa-miR-6734-5p
- hsa-miR-6738-5p
- hsa-miR-6762-5p
- hsa-miR-6825-5p
- hsa-miR-6845-5p
- hsa-miR-7106-5p
- hsa-miR-765
